peroxisome biogenesis disorder 11B
Homo sapiens, Alliance of Genome Resources disease annotations

A peroxisomal biogenesis disorder that is characterized by the overlapping phenotypes of neonatal adrenoleukodystrophy and infantile Refsum disease and that has material basis in homozygous mutation in the PEX13 gene on chromosome 2p15.

Identifier: DOID:0081439
Synonyms: PBD11B
Parent terms: is a autosomal recessive disease; is a peroxisomal biogenesis disorder
Evidence codes: IAGP association of genotype and phenotype

Associated genes (1):
- PEX13 (peroxisomal biogenesis factor 13): implicated, IAGP
